Organism: Mus musculus
Source: MSigDB 2026.2.Mm, Reactome pathways

Members (35):
- Slc4a2 (solute carrier family 4 (anion exchanger), member 2)
- Slc17a1 (solute carrier family 17 (sodium phosphate), member 1)
- Slc4a10 (solute carrier family 4, sodium bicarbonate cotransporter-like, member 10)
- Slc4a4 (solute carrier family 4 (anion exchanger), member 4)
- Slc4a8 (solute carrier family 4 (anion exchanger), member 8)
- Slc34a2 (solute carrier family 34 (sodium phosphate), member 2)
- Slc26a3 (solute carrier family 26, member 3)
- Slc12a6 (solute carrier family 12, member 6)
- Slc26a1 (solute carrier family 26 (sulfate transporter), member 1)
- Slc13a4 (solute carrier family 13 (sodium/sulfate symporters), member 4)
- Slc20a2 (solute carrier family 20, member 2)
- Slc4a7 (solute carrier family 4, sodium bicarbonate cotransporter, member 7)
- Slc34a1 (solute carrier family 34 (sodium phosphate), member 1)
- Slc26a2 (solute carrier family 26 (sulfate transporter), member 2)
- Slc26a7 (solute carrier family 26, member 7)
- Slc26a9 (solute carrier family 26, member 9)
- Slc4a3 (solute carrier family 4 (anion exchanger), member 3)
- Ahcyl2 (S-adenosylhomocysteine hydrolase-like 2)
- Slc4a5 (solute carrier family 4, sodium bicarbonate cotransporter, member 5)
- Slc12a2 (solute carrier family 12, member 2)
- Slc12a1 (solute carrier family 12, member 1)
- Slc12a5 (solute carrier family 12, member 5)
- Slc20a1 (solute carrier family 20, member 1)
- Slc12a4 (solute carrier family 12, member 4)
- Slc26a4 (solute carrier family 26, member 4)
- Slc34a3 (solute carrier family 34 (sodium phosphate), member 3)
- Slc13a1 (solute carrier family 13 (sodium/sulfate symporters), member 1)
- Slc26a11 (solute carrier family 26, member 11)
- Slc4a9 (solute carrier family 4, sodium bicarbonate cotransporter, member 9)
- Slc5a5 (solute carrier family 5 (sodium iodide symporter), member 5)
- Slc26a6 (solute carrier family 26, member 6)
- Slc12a3 (solute carrier family 12, member 3)
- Slc5a8 (solute carrier family 5 (iodide transporter), member 8)
- Slc12a7 (solute carrier family 12, member 7)
- Slc4a1 (solute carrier family 4 (anion exchanger), member 1)

Gene set: REACTOME_SLC_MEDIATED_TRANSPORT_OF_INORGANIC_ANIONS
SLC-mediated transport of inorganic anions
Exact source: R-MMU-9958790
